negative regulation of interleukin-27 production (GO:0032711)
Homo sapiens, miEAA, GO Annotations mature

microRNAs (1):
- hsa-miR-935
